Relations of Homo sapiens FRAT2 in curated interaction databases, through Pathway Commons

FRAT2 interacts with BUB1 (IntAct/BioGRID) [PMID 24412244]; CDKN2A (IntAct/BioGRID) [PMID 24412244]; CEP170 (BioGRID) [PMID 33961781]; CEP170P1 (BioGRID) [PMID 33961781]; CTNNA1 (IntAct/BioGRID) [PMID 24412244]; DACH1 (BioGRID) [PMID 33961781]; EGFR (IntAct/BioGRID) [PMID 24412244]; ERBB2 (IntAct/BioGRID) [PMID 24412244]; FAAP100 (BioGRID) [PMID 33961781]; FCGRT (BioGRID) [PMID 33961781]; GSK3A (BioGRID) [PMID 33961781]; GSK3B (IntAct/BioGRID/HPRD) [PMID 11738041, 15073180, 23455922, 33961781]; KRAS (IntAct/BioGRID) [PMID 24412244]; MCC (IntAct/BioGRID) [PMID 24412244]; MLH1 (IntAct/BioGRID) [PMID 24412244]; MLH3 (IntAct/BioGRID) [PMID 24412244]; NRAS (IntAct/BioGRID) [PMID 24412244]; PTPN12 (IntAct/BioGRID) [PMID 24412244]; PUS1 (BioGRID) [PMID 33961781]; RILPL2 (BioGRID) [PMID 33961781]; S100A2 (BioGRID) [PMID 33961781]; SAMD1 (BioGRID) [PMID 33961781]; SOX2 (BioGRID) [PMID 34732716]; SYNE1 (BioGRID) [PMID 33961781]; SYNE2 (BioGRID) [PMID 33961781].
FRAT2 interacts with TRPC4AP (BioGRID) [PMID 33961781]; XPO1 (BioGRID) [PMID 26673895].
FRAT2 is in a complex with GSK3B (IntAct) [PMID 14681455].